Organism: Aspergillus nidulans FGSC A4
Source: Gene Ontology annotations
Aspect: biological process
Evidence codes: IEA electronic annotation

Genes annotated directly (3):
- ANIA_05850 (short chain dehydrogenase/reductase family protein): involved in, IEA
- ANIA_08896 (SDR family oxidoreductase): involved in, IEA
- ANIA_03249 (uncharacterized protein): involved in, IEA

GO term: retinol metabolic process
The chemical reactions and pathways involving retinol, one of the three compounds that makes up vitamin A.
Identifier: GO:0042572
Synonyms: retinol metabolism; vitamin A1 alcohol metabolic process; vitamin A1 alcohol metabolism; vitamin A1 metabolic process; vitamin A1 metabolism
Parent terms: is a retinoid metabolic process; is a primary alcohol metabolic process; is a hormone metabolic process; is a olefinic compound metabolic process
